Organism: Caenorhabditis elegans
Source: Gene Ontology annotations
Aspect: molecular function
Evidence codes: IBA biological aspect of ancestor; IDA direct assay; IEA electronic annotation; IMP mutant phenotype

Genes annotated directly (3):
- jmjd-1.1 (JmjC domain-containing protein): enables, IBA
- jmjd-1.2 (JmjC domain-containing protein;Lysine-specific demethylase 7 homolog): enables, IDA PMID:20346720; IMP PMID:20346720; IDA PMID:20567262; IBA
- jmjd-2 (Lysine-specific demethylase 4): enables, IBA; IEA

GO term: histone H3K9 demethylase activity
Catalysis of the removal of a methyl group from a modified lysine residue at position 9 of the histone H3 protein.
Identifier: GO:0032454
Synonyms: histone demethylase activity (H3-K9 specific); histone H3-K49 demethylase activity; histone H3-methyl-lysine-9 demethylase activity
Parent terms: is a histone H3 demethylase activity
Child terms with annotated genes: histone H3K9me2/H3K9me3 demethylase activity (1)
